GO term: ADP transmembrane transporter activity
Species: Canis lupus familiaris
Database: Gene Ontology annotations
Description: Enables the transfer of ADP, adenosine diphosphate, from one side of a membrane to the other.
Identifier: GO:0015217
Parent terms: is a adenine nucleotide transmembrane transporter activity; is a purine ribonucleotide transmembrane transporter activity
Child terms with annotated genes: ATP:ADP antiporter activity (6); ADP:phosphate antiporter activity (3)
Aspect: molecular function
Evidence codes: IBA biological aspect of ancestor; IEA electronic annotation

Genes annotated directly (4):
- SLC17A9 (solute carrier family 17 member 9): enables, IEA
- SLC25A17 (solute carrier family 25 member 17): enables, IBA; IEA
- SLC25A41 (solute carrier family 25 member 41): enables, IEA
- SLC25A42 (solute carrier family 25 member 42): enables, IEA

Further genes annotated to more specific terms (8):
- A0A8I3Q5C3
- LOC490131 (calcium-binding mitochondrial carrier protein SCaMC-1-like)
- SLC25A23 (solute carrier family 25 member 23)
- SLC25A31 (solute carrier family 25 member 31)
- SLC25A4 (solute carrier family 25 member 4)
- SLC25A5 (solute carrier family 25 member 5)
- SLC25A6 (solute carrier family 25 member 6)
- SLC35B1 (solute carrier family 35 member B1)
